Organism: Caenorhabditis elegans
Source: WormEnrichr library Anatomic Associations WormBase 2018
Set type: genes associated with an anatomical structure

Genes (9):
inx-11, nhr-57, inx-3, inx-13, inx-5, sng-1, hlh-17, ptr-10, nas-11

Set: CEPshDL(WBbt:0004929)
